Organism: Mus musculus
Source: Enrichr library Allen Brain Atlas
Set type: genes expressed above or below the brain average in a brain structure
Resource: http://www.brain-map.org/

Up-regulated or higher (301):
1700024G13Rik, Adamts13, Adgrd1, Adgrf5, Ak7, Aknad1, Amigo2, Amtn, Ankrd23, Ano1, Anxa2, APOBEC3B, Aqp2, Armc3, Asb10, Asl, Axin2, Bace2, Barhl1, Bbx, Bcdin3d, Bdh2, C15ORF26, C1ORF189, C1qb,
C20ORF96, C22ORF23, C5ORF51, C9ORF117, Ca9, Cachd1, Calb2, Ca3, Cbln2, Cbln4, Ccdc180, Ccdc89, Ccdc97, Cd63, Cd83, Cda, Cdc7, Cdhr4, Cebpg, Cemip2, Cfap100, Chrna3, Chrnb3, Chst10, Ciao2a,
Cib2, CLEC18B, Cnmd, Cntnap4, Col15a1, Colec10, Crb1, Ctnna3, Cubn, Dalrd3, Dand5, Dcdc5, Dipk1c, Disp3, Dnai3, Dnajb13, Dnase1, Dnhd1, Dpep2, Dpysl5, Dsg3, Dusp23, Dydc2, Dync2h1, Dynlrb2,
Dynlt4, Eef2kmt, Efhc1, Elfn1, Enkur, Epha1, Epha8, Erg, Erp27, Fabp7, Fads1, Fads2, Fbxl12, Fcgr2b, Foxj1, Frmpd2, Fut7, Fxyd3, Fzd5, Fzd7, Gabbr1, Gabra4, Gbx2, Gdpd4, Ghr,
Gjd4, Gk5, Gli3, Glra3, Gnat2, Got1l1, Gpbp1, Gpr151, Gpr179, Gprc5c, Grem1, Grin2d, Grin3a, Grip1, Haus1, Hgd, Hjv, Hmcn1, Hpse2, Hsd17b6, Htatsf1, Htr4, Ifitm3, Ift81, Ikzf4,
Il4i1, Il4ra, Inhbe, Insl6, Iqcg, Irx2, Kcnh8, Kctd14, Kctd8, Klk14, Kntc1, Krt71, Krt75, Krtdap, Lefty2, Lhfpl2, Lhfpl3, Lin28b, Lin9, Lratd2, Lrch2, Lrfn5, Lrrc3b, Lrrc46, Lypd6,
Lypd6b, Marchf11, Mbd6, Megf11, Meig1, Mgat4c, MGC50722, Mmgt1, Mme, Mpi, Mpzl3, Mrpl33, Msx1, Musk, Myo1h, Nadk, Necab3, Nek6, Nfkb2, Nhlh2, Nlrc5, Nlrp9b, Npr1, Npr2, Nprl3,
Nptx2, Ntng1, Nxph1, Odad1, Odad2, Oprd1, Oprm1, Or10q1, Id3, Or2ag1, Or4c3, Or52b4, Or6n1, Papss2, Parvb, Pax3, Pax6, Pcdh18, Pcdha5, Pcgf5, Pde6c, Pdxk, Pkib, Pla1a, Pla2g4f,
Plcb2, Plekhb1, Plekhg1, Pltp, Popdc2, Ppil6, Ppm1n, Ppp1r11, Prc1, Prkcq, Prpsap2, Psme1, Pstpip1, Pth2r, Ptpdc1, Rasl11a, Rbpms2, Rcn2, Rfx6, Rgma, Ripk4, Rras, Rsbn1l, RSPH3, Rtp1,
Rtp2, Rwdd3, Samd11, Saxo2, Sdc2, Septin10, SERPINB4, Sertad3, Shisal1, Slc24a1, Slc25a18, Slc25a34, Slc25a41, Slc25a42, Slc29a1, Slc39a11, Slc7a13, Slitrk6, Sntb1, Snx29, Snx31, Spaca7, Spata18, Spdef, Spp2,
Sqle, Sspo, Stag2, Stk32b, Stk33, Stxbp6, Sulf1, Susd2, Tac2, Tacr1, TAS2R41, Tcf7l2, Tdrd1, Tekt1, Timp3, Tiparp, Tlr9, Tm4sf20, Tmem176b, Tmem239, Tnc, Trim10, Trim66, Ttc16, Ttc27,
Ttll6, Tubd1, Tubgcp3, Tymp, Tyrp1, Tyw1, Uap1l1, Ubap2, Ulk4, Upk3b, Ush2a, Usp29, Vwa3a, Wfdc5, Wfikkn2, Wif1, Wwp2, Ywhaq, Zbbx, Zbtb4, Zdhhc22, Zfp423, Zfp628, ZNF23, ZNF384,
Zpld1

Down-regulated or lower (300):
Abcc1, Acads, Adat1, Adcy3, Adra2a, Adrb2, Agfg2, Angptl2, Ankrd16, Ankrd2, Ankrd49, Ap4b1, Aplf, Arhgap25, Asb17, Atg10, Bcl7b, Bcr, Bfar, Bmal2, Boll, Brms1, Btg3, Btn1a1, C10ORF10,
C1ORF146, C1ORF177, C1ORF35, C5ORF22, C5ORF47, C7ORF34, C8a, C8ORF33, C9ORF16, Cant1, Cby3, Ccdc106, Ccdc42, Ccdc70, Cckar, Cckbr, Cd302, Cd4, Cdc34, Cenpq, Cep290, Cep350, Cldn6, Clptm1l, Cmtm3,
Col14a1, Copb2, Cox6b2, Creb3l3, Crh, Crispld2, Crtap, Csf3, Csrnp1, CST9L, Scp2, Ctf1, Cth, Ctnnal1, Cxcl16, Cxcr3, Cyp1a2, Cyth4, Dach2, Dcaf15, Det1, Dkkl1, Dlx2, Crp, Dmp1,
Gpt, Dpf2, Dscam, Dse, Eef1akmt1, Ei24, Eif3b, Eif4a3, Elovl3, Emilin2, Entr1, Eps15l1, Eps8l3, Epx, Etv3, Exosc6, F2, Faim, Fam162a, Fam78a, Fam98b, Fbln5, Fbxo2, Fgf20, Fgl2,
Fhl2, Fhl5, Fkbp14, Fosl2, Gal3st4, Galnt4, Gdf2, Gdnf, Glis1, Gna15, Gnaz, Gpatch3, Gpn2, Gpr87, Gramd1b, Gstm5, Gtf2f2, Guca1b, Hao1, Hddc2, HIST1H2BI, Hnf1b, Homer3, Hs3st3a1, Hsd17b13,
Hspa14, Htr3b, Htr6, Htra1, Hydin, Iapp, Igf2bp3, Igsf9, Il17rd, Inhbc, Ints6l, Ints7, Jrk, Kash5, Kcna10, Kcne2, Kifc1, Kit, Krt23, Krt7, Las1l, Lck, Lefty1, Lgals2, Lipc,
Lrrc26, Lsm4, Mapkap1, Mapre1, Mcee, Mcm5, Mei1, Meis2, Metrnl, Mpo, Mrgprx3-ps, Mrps12, MS4A6A, Msrb2, Mtf1, Mtmr9, Myo1f, Naa10, Naa30, Ncstn, Niban1, Nipbl, Nlrc3, Nphp4, Nqo2,
Nr1i3, Nr2f2, Nsun5, Nuak1, Nudt21, Nxph4, Ocm, Olfml2b, Or13g1, Or5a1, Otol1, P2rx3, Parp14, Parp3, Pcdhac1, Pdcd11, Pde11a, Pfdn1, Pfkfb4, Phtf1, Pipox, Pla2g4b, Pnck, Ppm1j, Ppp1r9b,
Prelid3a, Prkci, Rax, Procr, Prrg2, Psmd10, Ptgir, Ptpn22, Ptprt, Rab7b, Rarres1, Rassf7, Rcor1, Retsat, Rgs19, Rmnd5b, Rnf139, Rnf40, Rpp14, Rrp36, Rusc1, Ryk, Scn4a, Sdf2l1, Serpine1,
Sertad1, Siah3, Siglecg, Six1, Slc16a14, Slc16a4, Slc19a2, Slc25a30, Slc26a8, Slc35a4, Slc35b2, Smcr8, Snrnp27, Snrpb2, Sost, Spata16, Spon2, Sptlc3, Sstr3, Stat5b, Stn1, Syap1, Sycn, Synrg, Tap2,
Tas2r146-ps1, Tatdn1, Tcaf2, Tead4, Tfap2a, Tfec, Thg1l, Tle6, Tlr5, Tlr8, Tm6sf1, Tmc2, Tmem140, Tmem143, Tmem147, Tmem14c, Tmem218, Tmem219, Tnfrsf12a, Tnn, Tor1b, Trdn, Trh, Trim25, Trim54,
Tsc22d2, Tstd1, Tut7, Txlna, Txn1, Txnl4a, UGT2B10, Ush1c, Usp51, Vcpip1, Vill, Wdfy4, Yap1, Zbtb48, Zc3hc1, Zcwpw2, Zfat, Zfp202, Zfp503, Zfp580, Zfp654, Zfp691, Zg16, ZNF184, Znhit1

Set: Precommissural nucleus
